Rhinovirus infection
Homo sapiens, Enrichr library DisGeNET

Set type: genes associated with a disease
Resource: https://www.disgenet.org

Genes (46):
ABCA1, AHSA1, AIMP2, CRK, CXCL10, CXCL8, CXCR2, CYBB, DECR1, EGFR, EIF4G1, EIF4G3, FEV, GORASP1, GRAP2, ICAM1, IFIH1, IFNA1, IFNA13, IFNL1, IFNL2, IL13, IL17A, LDLR, MAPK1,
MAPK14, MAPK3, MYD88, NANOS2, NCF1, NCF2, NFKB1, NGF, NOS2, POLDIP2, RELA, RNF19A, SLC26A4, SOAT1, SOCS1, SRSF3, SYT1, TLR3, TSLP, VLDLR, WNK1
